# GCGGGCG

Organism: Homo sapiens
Source: miEAA, miRBase Seed family mature

microRNAs (1):
- hsa-miR-4767
